Gene set: NITRIC OXIDE
Species: Homo sapiens
Database: Harmonizome dataset DGIdb Drug Targets 2026
Description: A nitrogen oxide which is a free radical, each molecule of which consists of one nitrogen and one oxygen atom. (Chemical Entities of Biological Interest Ontology, CHEBI_16480)
Link: https://dgidb.org/results?searchType=drug&searchTerms=NITRIC OXIDE
Set type: drug
Association: protein-drug associations by data aggregation and curation
Measurement: association by data aggregation

Genes (9):
- KCNK17 (potassium two pore domain channel subfamily K member 17)
- NAMPT (nicotinamide phosphoribosyltransferase)
- KCNK16 (potassium two pore domain channel subfamily K member 16)
- GUCY1A2 (guanylate cyclase 1 soluble subunit alpha 2)
- GC (GC vitamin D binding protein)
- UGCG (UDP-glucose ceramide glucosyltransferase)
- GUCY1A1 (guanylate cyclase 1 soluble subunit alpha 1)
- GUCY1B1 (guanylate cyclase 1 soluble subunit beta 1)
- NPR1 (natriuretic peptide receptor 1)
